Set: Malignant melanoma of iris
Species: Homo sapiens
Database: Enrichr library DisGeNET
Set type: genes associated with a disease
Resource: https://www.disgenet.org

Genes (9):
- GNA11 (G protein subunit alpha 11)
- CYSLTR2 (cysteinyl leukotriene receptor 2)
- KIT (KIT proto-oncogene, receptor tyrosine kinase)
- EIF1AX (eukaryotic translation initiation factor 1A X-linked)
- BAP1 (BRCA1 associated deubiquitinase 1)
- GNAQ (G protein subunit alpha q)
- CDKN2A (cyclin dependent kinase inhibitor 2A)
- SF3B1 (splicing factor 3b subunit 1)
- BRAF (B-Raf proto-oncogene, serine/threonine kinase)
